Organism: Homo sapiens
Source: ChEA3 tissue library, all tissues
Content: genes co-expressed with the factor in samples of this tissue

Co-expressed genes (300):
SYNPO2, SEH1L, AGO4, TRAK2, RBM4B, CORO1C, MYO18B, PRRG1, PPIL1, E2F4, TRIM55, COMMD10, DHX8, STK24, CSGALNACT2, DHX33, SPINDOC, MAPKAP1, RAD23B, SENP3, EIF2AK4, ENO3, VDAC1, BPGM, HDGF,
NFE2L1, DDX20, RALBP1, PABPC4, RAB35, USO1, CARM1, ETF1, TTC9, GATAD2A, XRN2, CTDNEP1, IPO7, AGFG1, MAPKAPK2, TRIP10, UBE2E1, PPP1CC, ILRUN, MEX3D, ZDHHC5, ATF4, FOXK2, RRAS2, CUL3,
KPNB1, MBD2, HSPE1P11, PATL1, WWC2, B4GALT5, KIF1C, NACC1, KRT18P63, MAFG, PDAP1, MOB3C, PPTC7, RCC2, YBX1, USP12, PPP3CA, ARHGEF35, CDYL, YBX3, SAV1, SYCP2L, JPH2, FLII, SEPHS1,
WDR82, MEX3C, FAM120A, UBQLN1, SRXN1, APH1A, LARP1, RAB13, CH507-42P11.2, MKNK2, MAP2K1, EIF2S2, UBE2Q1, RBPMS2, EFR3A, NFE2L3, NAA50, EVA1B, PODXL, TRIP12, VCL, AVEN, TSSK2, SENP3-EIF4A1, NEXN,
RPL28, GNB1, SYNJ2, JARID2, OSBP, B4GALT2, LRRC59, KIF13A, BAIAP2L1, TEAD4, NUFIP2, DYNLL2, EIF3A, PPP1R14B, ESRP1, SNAI2, HSPA2, SNX9, STRN, KPNA4, CEP295NL, AP3D1, CHMP4B, HDLBP, ATP13A3,
AHCTF1, DCAF6, AIDA, TRAF4, EIF3B, KIDINS220, HIPK3, FHIP1A, MANF, YTHDF1, ATP2A2, OSGIN2, ATMIN, HYOU1, TPM3, WDR26, TCF20, CAPNS1, TSLIG3A, CCDC6, TPM4, SMG7, CDK2AP1, CYP2S1, PRKACA,
HNRNPAB, FUBP3, TEAD2, SZRD1, ASAP1, VPS26BP1, TFE3, VRTN, CAB39, PPP3R1, NOP9, CDC34, LIN28A, FBXO32, YWHAG, MTPN, FZD7, GARS1, DVL1, SH3BP5L, GNS, KDM1A, VCPIP1, REXO4, DNAJC13,
ESRRA, LSM14B, IRAK1, PABPC1, YKT6, FXR1, ISY1-RAB43, HOMER1, RAC1, SAMD1, PHF23, UBE3C, A4GALT, UBE2S, SLC7A1, HNRNPL, TENT5B, VASP, ZNF787, TXNRD1, AGGF1, ITGB5, TRAPPC10, VPS37C, PPP4R2,
SNX12, IARS2, BOK, USP7, ZNF592, KLF5, EPRS1, DLST, POU5F1, ABCF1, UBE2Z, RP1-206D15.5, IPO5, SERTAD2, OXSR1, UBE2M, ZNF768, CSTB, TNFRSF12A, CLDN6, ZNF598, ERF, CDC42BPB, TENT4B, ATXN7L3,
LMNB2, PCBP1, ICMT, TCEA3, EIF4G1, ZDHHC7, PICALM, PBX2, SRF, RRP36, STAU1, UPF1, ACTN4, KLF16, GPR107, PAFAH1B2, RP11-315D13.1, GPBP1L1, RHOQ, VGLL2, ECPAS, WDR1, BTBD1, MFN2, TJP2,
DESI2, KCNS3, TMEM63B, SEPTIN10, NRDC, CNOT11, HNRNPUL2, CLINT1, CCNY, TLNRD1, ZFP91, MLEC, PACSIN3, TRIM71, SMARCD1, TM9SF3, DNASE1L1, PXN, C8orf58, TNNT1, F11R, GSK3A, PAWR, AFG3L2, KHDRBS1,
STK25, WWC3, MED13, TKT, PHF13, UBP1, RYK, RAB11FIP5, CTBP2, MYOF, DUSP5, GNA12, UBE2H, SMAD3, ZBTB7A, KDM7A, NUP153, TRAF7, PGAP6, TATDN1P1, GADD45A, KIAA2013, PPM1B, NUCKS1, OTUD4

Transcription factor: KCMF1 (potassium channel modulatory factor 1)
